Glycine receptor (GlyR)
Therapeutic Target Database, successful target

Gene: GLRA1; GLRA2; GLRA3; GLRA4; GLRB
Synonyms: Glycine receptor
Class: Neurotransmitter receptor
Function: The glycine receptor is a neurotransmitter-gated ion channel. Binding of glycine to its receptor increases the chloride conductance and thus produces hyperpolarization (inhibition of neuronal firing).

Drugs by highest clinical status
Approved: THIOCOLCHICOSIDE (inhibitor)
Phase 1: ZD-9379 (modulator); UK-240455 (modulator); MDL-27531 (modulator)
Discontinued in Phase 2: GV-196771 (modulator); GW 468816 (modulator); Gavestinel (modulator)
Terminated: M-241247 (antagonist); GINKOLIDE B (inhibitor)
Investigative: (12E,20Z,18S)-8-hydroxyvariabilin (inhibitor); ginkgolide X (antagonist); alkylbenzene sulfonate; NV-31; PMBA (antagonist); taurine (agonist); alpha-Emtbl; PICROTIN (inhibitor); NBBCC; GINKGOLIDE A (inhibitor); Ginkgolide J (inhibitor); Ginkgolide C (inhibitor); [3H]strychnine (antagonist); Ginkgolide M (inhibitor); 10-methoxy-ginkgolide C (inhibitor); 3,14-DIDEHYDROGINKGOLIDE A (inhibitor); bilobalide (antagonist); 3-demethoxy-3-D-lyxopyranosylaminothiocolchicine (inhibitor); 3-demethoxy-3-D-xylopyranosylaminothiocolchicine (inhibitor); 3-demethoxy-3-L-fucopyranosylaminothiocolchicine (inhibitor); 3-demethoxy-3D-glucopyranosylaminothiocolchicine (inhibitor); 3-demethoxy-3-D-mannopyranosylaminothiocolchicine (inhibitor)
